uterus (part 4 of 4)
Rattus norvegicus, TISSUES (Jensen lab), experiments channel; confidence from 1 to 5

An organ of the female mammal for containing and usually for nourishing the young during development previous to birth.

Identifier: BTO:0001424
Parent terms: is a internal female genital organ
Aspect: BrendaTissueOBO

Genes annotated directly: confidence 2, BodyMap, continued:
Virma, Mrpl28, Maob, Sec23b, Btg3, Egfl7, Laptm5, Cavin2, Arhgef25, Commd3, Zgpat, LOC680227, Fto, Psma4, Mapk8, Id3, Etfbkmt, Cnpy4, Enpp5, Rbfox2, Wdfy1, Rab34, Rnf149, Ugp2, Flnc,
Bnip3l, Ppa1, Tmt1a, Ndufs8, Rev1, Rufy3, Bcas2, Psmc4, Ndufa13, Gtf2i, Use1, Cript, Recql, Ndufb7, Poldip3, Lpar1, Tab2, Nono, Pkml1, Pikfyve, Spin1, Dyrk1a, Mxi1, Dazap2, Ppp1r11,
Stmp1, Ost4, Litaf, Pccb, Galnt17, Coq10b, Pcnp, Ythdf3, Nexn, Alkbh5, Fyco1, Nfe2l2, Hadh, Scp2, Adprh, Rbm42, Adgre1, M6pr, Phldb1, Mob2, Vps4b, Commd10, D4ABQ2_RAT, Ncstn, Cd300le,
Parp9, Adam19, Rnf130, Plat, Cbl, Mrpl15, Spag9, Aftph, Chd8, Vat1, Map1lc3b, Ndufa6, Abcc9, Msi2, Ccr5, Trim35, Wsb2, Sdf2, Arl2bp, Commd9, Gadd45gip1, Pnrc2, Stard9, Bap1, Osbpl9,
Ube2m, Kiaa0930, Elob, Prom1, Chchd1, Wwp1, Q7TP85_RAT, Pde8a, Prrc2b, Scaf8, Trafd1, Acat1, Herc2, Snx13, Sptssa, Tia1, Cul1, Oca2, Fam76b, Pgrmc1, Psmd5, Abca1, Plaat3, Tcf20, Ephb4,
Hsd17b12, Arf5, Ttc17, Atp6v1c1, Mettl9, Cd34, Acadl, Hbp1, Mcm3ap, Nfat5, Polr2a, Pspc1, Dnajc10, Zfand6, Ryk, Dmxl1, Cd2bp2, Ggcx, Kif13b, Flii, Ccdc90b, Gpi, Susd2, Slamf9, Msl3,
Gmfb, Sh3bgrl3, Tomm20, Fam8a1, Sec22b, Mrpl12, RT1-CE10, Dld, Fzd1, Auh, Ccn3, Rn50_1_1359.1, Suclg1, Vps13c, Clock, Pfdn4, Lamc1, Pcf11, Pik3ip1, Rchy1, Snrpb2, Rabgap1, Mrpl54, Plin3, Ddx39b,
Ap3d1, Fbxo28, Prpsap2, Ubr4, Sdr39u1, Sec13, Ankhd1, Antxr1, Dnaja2, Cybb, Ptbp3, Aoc3, Psmd2, Hycc1, Parp14, Gpx8, Tmed7, Atp10d, Kctd20, Mcmbp, Lrch3, Dnajc8, Eif3l, Cirbp, Specc1l,
Sra1, Copa, Xpc, Vps11, Gdf7, Glod4, Nucks1, Phax, Crls1, Elof1, Fxyd1, Wnt5a, Mgat1, Cog6, Szrd1, Tmem43, Ehmt2, Zranb2, H1f4, Xpo7, Tnfrsf1a, Rab12, Pgm5, Kdelr2, Pnn,
Cibar1, Capn2, Fam177a1, Hmox2, Bbip1, Supt6h, Phb2, Ptpra, Tcf4, Ociad2, Ndufa2, Raf1, Shisa5, Erh, Alox12, Lrrc59, LOC102546963, Snrpd1, Nrp1, Tor1b, Uri1, Mtmr12, Cox7a2, Idh3a, Cebpg,
Ctsz, Ap3m1, Pitpnb, Xiap, Rbms1, Nucb1, Pttg1ip, Mpv17, Syncrip, Unc93b1, Mfsd1, F1M265_RAT, Dnajb6, Cndp2, Zyx, Usp9x, Eif3el1, Aldh2, Arap1, Adamts1, Smcr8, Mrps18a, N4bp2l2, Pbdc1, Ndufb3,
Uhrf2, Ptn, Mtch1, Xpo1, Ppp1r2, Atp2b4, Ubr3, Sppl2a, Pik3r2, Clpx, Lrpap1, Atp8b1, Pxn, Memo1, Dennd5a, Cd53, Brk1, Atp6ap2, Stmn1, Nifk, Golgb1, Ctss, Smc6, Pxk, Lmbrd1,
Dnajc14, Psma5, Cotl1, Fryl, G3bp2, Srsf3, Sgpl1, Fnbp4, Pcgf3, Ndufb9, Zeb1, Serp1, Fermt2, Npdc1, Fibp, Bsdc1, Twf1, Rnf103, Rars1, Sec24d, Chd2, Lasp1, Srp72, Ddb1, Simc1,
Nrep, Pkm, Pam, Man2b1, Slc30a4, Frmd6, Mtmr2, Pyroxd1, Prpf3, Ndufs2, Smim7, Dram2, Mon2, Rab5b, Slc44a2, Smarcad1, Eapp, Zfp644, Rbis, Tmod2, Ccdc127, Atf7ip, Romo1, Gclm, Insr,
Kat2b, Cnp, Pja2, Snrpe, Sntb2, Naa15, Stk3, Araf, Zfp91, Moxd1, Tjp1, Cs, Chd1, Nup50, Pithd1, Sat2, Phf20, Pank3, Metrnl, Eif4e2, Ybx1, Smurf2, Ddx24, Snrnp200, Tcf25,
Ints6, Bzw2, Eif3j, Ergic3, Bace1, Samm50, Krit1, Stoml2, Adipoq, Mdh1, Ube2f, Ostc, Ogn, Cers2, Ppp3r1, Dapk1, Vps13d, Mrpl17, Immt, Ndufa8, Slpi, Kdm3b, Rarres2, Gtf2h1, Tenm3,
Map4k4, Hat1, Ip6k2, Btf3l4, Cystm1, Matr3, Papola, Aph1a, Ndufb5, Fh, Adam9, Hipk1, Zfp146, M0R6W5_RAT, Rac1, Erp29, Taf1d, Edf1, Tcf23, Sp140, Polr2g, Cox16, Fbxw11, Trip12, Hdac3,
Cacul1, Gsn, Csrp2, Hadha, Il11ra1, Trappc6b, Ppp6r3, Atp6v0b, Lonp1, Fam32a, Eif1, Eif2ak1, Rcn2, Clip1, Uba3, Uqcrc2, Jkamp, Nr2f6, Eng, Sf3b5, Elk4, Mrps33, Hars1, Psmc2, Ahcyl1,
Taok2, Lamb1, Dcaf12, Sorbs1, Fam20b, Gyg1, Zkscan1, D4A7B1_RAT, Rbm7, Napg, Wdr43, Rnf213, Hgs, Pamr1, Uvrag, Q6TXI4_RAT, Chmp1a, Lats1, Rela, Ralbp1, Vps35, Ndufb10, Rxfp1, Hnrnpa1, Itpa,
Sh3glb1, Tmbim4, Ywhab, Uqcr11, Slc8a1, LOC499136, Arhgap29, Tmem134, Hsd11b1, Prpf19, Eef2k, Ube2e3, Mrpl27, Kdm3a, Gnl3l, Cacna1c, Tlk2, Klhdc2, Tvp23b, Fkbp10, Arf6, Adamts7, Ttc1, Slc20a1, Srp54a,
Bzw1, Cd320, Dst, Sacm1l, Ppp2r3c, Tmem258b, Pdlim7, Fam114a1, Lman2, Zfp207, Ilrun, Osbpl8, Ociad1, Trim30c, Zzef1, Ucp2, Coro1c, Rab8a, C1qa, Aldh6a1, Stim2, Pi4k2b, Ssh3, Dpep1, Mfap2,
Timp3, Ppil2, Matn2, Rpl35a, Tsg101, Zfp277, Cdk5rap3, Ubr2, Naga, Birc2, Eif5, Pik3c3, Ets2, Ddi2, Fndc3a, Stx18, Cep120, Polr2e, Lmo2, Mrpl11, Kcnj8, Qrich1, Tnrc6a, Ubn1, Ckb,
2610008E11Rikl, Ngdn, Fstl1, Mrc2, Btbd7, Gcn1, Bag2, Mbnl2, Lrp6, Tcerg1, Map1b, Rnf6, Papss1, Hdgfl2, Hspb8, Ehd1, Inpp5a, Ids, Csnk1g2, Hnrnpr, Ctr9, Txnrd1, Dnaja3, Maf, Entpd4,
Upf1, Arnt2, F1LNG6_RAT, Cldnd1, Tmem131, Map2k2, Ap3s2, Adipor2, Casp2, Slk, Tmx4, Parp6, Ndufb11, Tspan8, Bcl2l2, Wdr45b, Trak2, Chek1, Hspb1, Hnrnpdl, Mtrfr, Ccdc91, Tagap, Etfrf1, Tlr4,
Elp2, Nufip2, Senp3, Ube2z, Cops4, Rcc2, Cnot7, Mbtps1, Ide, Kdelr1, Gak, Steap4, Gtf3c3, Stam2, Upk1b, Tom1l2, Ythdc1, Elp1, Uggt1, Clec4a3, Rps6ka3, Dennd6a, B3gat3, Nudt2, Phip,
Pkn2, Mpc2, Agap1, Ifngr1, Ctcf, Bptf, Cfap36, Cd302, Rnh1, Xpnpep1, Rarres1, Arl8a, Asah1, Fam120a, Zmpste24, Esco1, Myg1, Sfr1, Wnk1, Bmp1, Smc5, Tspan6, Ndufb4, Dmd, Faxdc2,
Nr1d2, Ube2i, Mllt10, Ankrd17, Flnb, Snrpd2, Akt1, Ccnh, Scfd1, Arhgap17, Fbxw2, Cxcl16, Epm2aip1, Txndc5, Farsa, Odf2l, Abi2, C17h6orf62-ps1, Supt5h, Copg2, Itgb8, Tsn, Coro1b, Epb41l2, Atp5pd,
Acss3, Mydgf, Sgpp1, Eif3c, Otub1, Abhd17a, Cnot12, Vopp1, Fxyd6, Ivns1abp, Utp6, Mrpl34, Mmp23, Mrps16, Celf1, Gjc1, M0R4I5_RAT, Sirt2, Pdcd6ip, Prelid3b, Uqcr10, Sema5a, Slc12a2, Spg21, Tshz1,
Adh1c, Nsa2, Tut7, Ldha, Ppp1r12a, Dnajc13, Fam193a, Snx4, Zhx1, Hmgn1, Cd48, Fam162a, Cped1, Wdr6, Tacc1, Ssbp2, Gosr2, Parl, Ubp1, Trmt112, Lsm14a, Apex1, Sh3gl1, Lcp1, Mnda,
Nip7, Suds3, Myl12b, Ssb, Gid8, Mmp19, Polr1c, Mustn1, Cd44, Iqgap1, Smarcc2, Rps6, Pigk, Ash2l, Gfm1, Uqcrq, Creb3, Krtcap2, Pkdcc, Dhx36, Cops8, Phyhd1, Exosc10, Aga, Cct8,
Smarca4, Igf2r, Tbc1d5, Grpel1, Mitf, Hspg2, Eif4h, Crybg3, Elovl5, Tmtc1, Sae1, Lyn, Gpatch11, Arpc5l, Kcmf1, Riok3, Dnajc7, Abi1, Ift52, Snapc3, Rpl24l1, Iscu, Rfk, Lztfl1, Xpo5,
Tp53, Ppp4r2, Ccdc136, Pnpla8, Htra1, Kif5b, Srsf1, Xbp1, Hsbp1, Gpsm2, Golga4, Larp1, Yes1, Ranbp1, Washc3, C19h1orf198, Dcaf8, Smo, Atp8b2, Hibadh, Olfml2a, Nmi, Pdcd10, Synpo2, Rps10,
Fcho2, Smc1a, Ubqln1, M0RAR2_RAT, Tgds, Pea15, Atp6v0d1, Hnrnpl, Mrpl3, Pde5a, Msn, Slc35b3, Arpc5, Maf1, Ivd, Cbx6, Usp16, Plrg1, Dpysl3, Wbp1l, Enah, Gng12, Stt3b, Nrdc, Gstp1,
Srgn, Grb2, Osbpl5, St6gal1, Uevld, Tmem59, Emcn, Lamtor3, Lgals3, Cyb5r4, Ssr1, Nadk, Glt8d1, Krt7, Elavl1, Poglut2, Ptpn18, Cop1, Cycs, Slit3, Pgpep1, Shoc2, Lrrfip1, S100a4, Cpsf6,
Slc7a7, Ndfip1, Skic8, Yy1, Rbbp6, S100a11, Ube2h, Sec11a, Bag6, Ddx49, Dnajb1, Scn2b, Fem1c, Isy1, Sumo1, C1qtnf5, Ptbp2, Nap1l1, Gnb1, Timm44, Med23, Hcfc1r1, Epc1, Bcl7c, Csnk2a1,
Dync1li1, Cdk7, Thbd, Spcs2, Ndufs1, Atp5po, Traf3ip2, Ston1, Trit1, Smim26, Lars1, Lpl, Sidt2, Stag2, Prorp, Drg1, Pofut2, Zdhhc17, Tgfbr1, Cyba, Zdhhc6, B3galnt1, Akr1c14, Rab1a, Rbms2,
RT1-Db1, Crip1, Rnf167, Mk1, Mybbp1a, Tgfb1i1, Pmm2, Cox6b1, Sugt1, Cdk13, Cyb5r3, Rn50_14_0846.1, Atf5, Ciao2b, Rap1b, Tgif1, F1LYJ1_RAT, Irf3, Selenok, Vma22, Chmp2a, Orc4, Tf, Eri3, Vasp,
Smoc1, Srsf7, Prkra, Ppid, Ccnl2, Srrm1, Brd1, Pfkp, Prkcsh, Mtus1, Ttc14, Ifitm6, Rad21, Kbtbd2, Mrpl13, Fgl2, Gda, Pawr, Uhmk1, Wsb1, Alkbh3, Pfdn6, Tnfrsf11b, Nnt, Lrrc58,
Gps1, Puf60, Neo1, Cr1l, Slc26a2, Etfdh, Coa5, Hopx, Tomm6, Impa1, Cacybp, Txndc12, Fkbp9, Rn50_X_0746.3, Tnrc6b, St13, Smtn, Fam133b, Rab1b, Lgmn, Tram1, Slc12a4, Atp2c1, Tef, Psmd7,
Hmgcs2, Dpy19l1, Slc30a7, Paics, Znf740, Ik, Ext2, Mau2, Ccng1, Fhl2, Cd47, Tubb6, Ulk2, Papln, Exoc5, Ppp2cb, Unc50, Rab21, Smim11, Pitrm1, Ngly1, Gnb2, Lta4h, Kdm5a, Angptl2,
Golph3l, Socs2, Zfr, Abhd4, Creld2, Ccnd1, Acadsb, Ints13, Isg15, Arhgef3, LOC499823, Ccnt2, Vps13a, Pdpn, Plin2, Scyl1, Ccl21, Dyrk2, Bmi1, Os9, Ptgis, Kiaa0319l, Vps4a, Vps26a, Stau1,
Eid1, Spop, Irag1, Mia2, Tmem14c, Pcmtd2, Clec11a, Ctc1, Nedd8, Cyp20a1, Ppp3cc, Skap2, Wdr26, Tm9sf3, Soat1, Ddx47, Sars1, Aqp1, Zfyve21, Nr2c2, Clns1a, Cope, Edc4, Tns3, Ddx1,
Ormdl2, Get1, Rab11a, Nans, Oaf, Pygb, Gpam, Maoa, Rtcb, Cyp27a1, Ubxn4, Btaf1, Hnrnpa0, Armc10, Atp6v0c, Setd5, Dkk3, Ube2k, Gstm2, Gipc1, Ep400, Rrbp1, Atp6v1a, Nrbp2, Ranbp9,
Pmp22, Insig1, Olfml2b, Copg1, Tmem184c, Phf3, Ipo7, Emc2, Ogfr, Rgs2, Dpysl2, Macroh2a1, Psmd4, Zcchc7, Pcbp2, Dpp8, Cnih4, Mvb12a, Psmc5, Tnpo2, Gsk3b, Gsta4, Rbm6, Gja1, Mx1,
Nptn, Ckap5, Trir, Clasp1, Ano4, Srf, Sgcb, Crabp1, Cdk16, Eif3d, Bpnt2, Sarnp, Exoc1, Mrps18b, Numb, Cpxm1, RT1-CE16, Prkci, Ypel2, Slc2a12, Stx5, Zfp330, Park7, Psmd13, Tspyl1,
Ppan, Zfp410, Klhdc8b, Fcer1g, Map2k4, Thumpd1, Tars1, Ndufb8, Psmd8, Cdh11, Phf21a, Scaf11, Drap1, Ankrd10, Psmc1, Smyd2, Cygb, Ncbp2, Cox5a, Meis1, Ecrg4, Tsr1, Sestd1, Nit2, Macf1,
U2af1, Pa2g4, Selenos, Atg12, Prpsap1, Cfl2, Klc1, RT1-Bb, Ak2, Tm7sf3, Alyref, Notch2, Dnajc1, Atp6v1f, Crot, Ncbp3, Mta2, Hspa4, Dusp6, Numa1, Srgap1, Yap1, Pigx, Tpst1, Mt1a,
Tbca, Vps41, Rcbtb2, Akap8, Senp6, Vmp1, Plxdc2, Card6, Ddx50, Mab21l3, Nfkb1, Nop56, Dele1, Kpnb1, Ece1, Wdr82, Lzts2, Lix1l, Mxra7, Cmtm3, Srp19, Smc3, Plekha5, Supt16h, Arhgap1,
Parva, Rnf139, Cmas, Ppp2r1a, Ndufs5, Slc31a1, Rc3h2, Mtmr3, Ddit3, Kank1, Avl9, Psmb2, Xrcc5, Polr2k, Clta, Dock9, Ppp4r3b, Dhx40, Arfgap2, Gfpt1, Pgr, Dnajc5, Arih1, Cd2ap, Perp,
Zfp445, Tmem50b, Cdk4, Casc3, Gla, Tnfrsf21, LOC102555086, Tspan14, Pfkl, Hexa, Ppp2r2d, Cand1, Casp1, Krr1, Fam3b, Hsd11b2, Myof, Anapc15, Snrnp48, Pgghg, Enpp2, Uqcc3, Etf1, Rgs10, Elf3,
Xrcc1, Mea1, Ibtk, Taldo1, Crip2, Usp19, Gucd1, Rps19, Stag1, Parg, Dazap1, Stat5b, Sec16a, Smpdl3a, Islr, Smad5, Scai, Sec24c, Ppp2r5a, Acsl3, Dip2c, Ufd1, Klhdc10, Ppp4r1, Zfp638,
Myo5c, Plscr4, C13h1orf115, Ptpn13, Dctn2, Aplf, C1galt1c1, Lsm7, Fam168b, Ginm1, Psmb6, Ldb2, Armc1, Vstm2a, Gtf2a1, Limd1, Edem3, Tfam, Mpdz, Strbp, Kxd1, Birc6, Pcmt1, Ddx21, Psmb7,
Rtp4, Smarce1, Cul5, Timm9, Kpna4, Setd2, Med21, Gpx7, Marchf5, Pld4, Cdv3l1, Tent2, Meis2, Il4r, Crk, C20h6orf89, Rap1a, Ctps1, Dnajb11, Klhl9, Exoc4, Usp22, Smarcc1, Fubp1, Irf2bp2,
Col4a5, Pqbp1, Map3k2, Net1, Atp6v1d, Mageh1, Tm2d2, Vps16, Map2k1, Fip1l1, Ptprc, Cebpz, Ankmy2, Cpsf2, Stx4, Zcchc24, Urgcp, Ube2l3, Atp5mk-ps2, Mtdh, Vps8, Camsap2, Prnp, Tmem179b, Trim33,
Ndufc2, Aimp1, Galnt2, Saraf, Abcd3, Tbce, Pdpk1, F7FDC8_RAT, Tax1bp1, Prpf38b, M0R595_RAT, Ipo9, Eif2a, Cfb, Mrpl23, Metap2, Tpr, Rbms3, Tmem167a, Fat1, Slc43a2, Ftsj3, Ankrd11, Chmp2b, Marchf7,
Skic3, Jmjd8, Hdlbp, Furin, Chtop, Eif4g3, Yipf4, Tmem41b, Exosc1, Emp1, Syap1, Atf2, Cct3, Zfp637, Naca, Oaz2, Gng10, Crebzf, Smim15, Prkd3, Fgfr2, Pdcd2, mt-Nd6, Smarcd2, Aebp1,
Snrpb, Krt8, Epsti1, C12h12orf43, Ech1, Arl5a, Aars1, Eva1b, Sap30l, Eprs1, Vapb, Mapk1, Msl2, Ptp4a1, Prkaca, Mrpl58, Usp47, Ice1, Vcpip1, Nr1h2, C10h5orf15, Ptges3, Tufm, Wdr75, Sdhd,
Nup153, Trappc1, Crbn, Ccdc9, Resf1, Anapc5, Eps15, Rpl8-ps7, Nectin3, Ndufv2, Rpl37l1, Ube2j2, Dock1, Nom1, Psen1, Sptlc2, Gpr88, Agpat4, Pgam1, Babam2, Rrm1, Sem1, Thyn1, Capg, Srsf6,
Marcksl1, Eif3k, Psmd11, Atox1, C11h3orf70, Tmed4, Esd, Tnpo3, Sema3c, Btn2a2, M0RAE2_RAT, Slc25a36, Coxfa4, Id4, Pls3, Ube2q2, Snrnp70, Twsg1, Pdha1, Polr3h, Srrt, Oser1, Tbl1x, Creb3l2, Lrrc41,
Mrpl32, Sgta, Psma3, Rpl31l4, Fcgr1a, Pip4p2, Cfd, Sec23ip, Cfdp1, Casp3, Pnpt1, Zfp612, Rnf145, Eef1d, Trappc3, Lypla1, Fkbp14, Becn1, Nup98, Plekhb2, Lgals3bp, Mpc1, Nsd1, Apol3l1, Ndrg2,
Slc38a1, Ap4m1, Son, Gabarapl2, Dhx9, Osbp, Emc10, Anxa11, Marchf6, Psmg4, Arhgap35, Gramd1a, Glipr1, Ank2, Pnpla7, Pnrc1, Rpf1, Cenpv, RT1-S3, Hadhb, Pink1, Psmd3, Rpl6-ps1, Arhgap12, Hspa9,
LOC102546572, Rnf4, Pias1, Clec4a1, Pcyt1a, C1h11orf98, Atp6v1h, Nln, Acsl4, Acadvl, Grcc10, Ergic2, Col18a1, Klhl7, Akt1s1, Rnf181, Gna12, Gaa, Srsf11, Gstt1, Rfc1, Tmem230, Dynlrb1, Marveld1, Rrn3,
Bet1, Nbeal1, Cse1l, Tcn2, Mat2a, Arfip2, Ankh, Nfx1, Rala, Zfp869, Mga, Nit1, Id1, Rin2, Lama4, Hspd1, Rock2, Fbxo6, Pias2, Rnf141, LOC103694506, Inppl1, Utp11, Rpe, Marchf2,
Dnase2, Lgals9, Xpo6, Ptov1, Nf1, Morc3, Sucla2, Kmt5b, Actn4, Tbl1xr1, Rab31, Tgfbr3, Cdc37l1, Rbbp4, Mamdc2, Polr2f, Washc5, Idi1, Mapre1, Adgra2, Arhgdib, Gpm6b, Nmur2, Dag1, Zeb2,
Kansl1l, Aasdhppt, Bltp2, Rrp36, Mrpl16, Psmb5, Osr2, Cybc1, Mrpl9, Tln1, Erlec1, Prpf18, Got2, Tnpo1, Nucb2, Lama2, Cnot6l, Stx6, Arfrp1, Gnl3, Cdipt, Mrpl22, Plpp5, Scoc, Ykt6,
Timm17a, Rpl37, Rab6a, Pik3c2a, Grk2, Thoc7, Atf6, Usp3, Dcun1d5, Agrn, Snx6, Snx17, Tmem183a, U2af2, Ahctf1, Tm9sf4, Ccny, Ncoa4, Fbxo30, Coro1a, Mxra8, Add3, Ltn1, Psma1, Cnot8,
Ypel3, Capn1, Epb41, Gna13, Dnm1l, Tomm40, Prpf39, Psenen, Clic1, Afg3l2, Arhgdia, Tc2n, Slc39a7, Cdc27, Ezh1, Mvp, Col6a5, Rnf2, Stat2, Arhgef2, Pcyox1, Nt5c2, Ccz1, Cul4b, Mecom,
Med14, M0R927_RAT, Bex3, Mgat2, Aff4, Hm13, Magoh, Tbc1d1, rCG_63270, Lsm3, Evi5, Dnaja4, Borcs7, Med13, Snx18, Ss18l2, Paxbp1, Aup1, Cog3, Srsf9, Slc71a2, Rpap2, Cds2, Otud5, Ubxn1,
Arrdc4, Pcdh7, Akirin1, Sh2b3, Prpf4b, Selenon, Eif3g, Ada, Ptpa, Napa, Septin7, Zmynd11, Mtmr6, Slc35f5, Ifi30, Col14a1, Lipa, Plxnb2, Golph3, Akirin2, Tmem109, Cbx3, Zranb1, Smchd1, Ybx3,
Uba2, Sin3b, Ppp2r2a, Ist1, Lmna, Vps72, Thra, Txn2, Cog4, Khdc4, Septin9, Naxe, Ndrg1, Supt4h1, Fads1, Mapkapk2, Ctsf, Plekha3, Fndc3b, Ruvbl2, Rictor, Snu13, Tnip1, Pmm1, Ndufa5,
Hk1, Stat1, Abhd14b, Kidins220, Nop16, Rnf14, Jam2, Prex2, Lpp, Arhgap5, Tead1, Nub1, Mib1, Ggnbp2, Ube2q1, mt-Nd4l, Cdc123, Cul3, Atp11a, Golim4, Ostf1, Ndel1, Ola1, Bmp2k, Slc30a9,
Mrpl20, Otud4, Cyth4, Dnajc18, Junb, Mapk9, Txndc15, Hsd17b11, Borcs8, Txndc17, Hba-a2, Plpp3, Lsm12, Fgfr1op2, Faf1, Sgk3, Hapstr1, Gmps, Hypk, Gde1, Ophn1, Rangrf, Ssrp1, Pcsk7, Hsf2,
Smarca2, Ppm1a, Oga, Wls, Dlg1, Cct6a, Foxn2, Fbxw5, Mdm2, Slc30a5, Fgfr1, Nisch, Isca1, Bdp1, Osbpl11, Btbd1, Ltbr, Fcf1, Anp32e, Tmem263, Srsf10, AY172581.2, Mt2, Arl14ep, Prkacb,
Ralgapb, Ppfibp1, Nipa2, Itga6, Pebp1, Rab13, Mex3c, Rnf146, Atp6v1e1, Ilkap, Lpar6, Lrp10, Ndufs4, Glrx2, Arglu1, Psmb10, Atf4, Hnrnpul2, Chmp5, Ddhd2, Cpq, Fam91a1, C1qc, Rgs5, Zc3h7a,
Ddx42, Polr2b, Ndrg4, Rev3l, Htra3, Nr2f2, Gabrp, Dpm3, Fads2, Thoc2, Bckdha, Pdgfra, Mrpl51, Timm23, Agps, Fkbp1a, Slc49a4, Dbp, Ube4a, Nmd3, Acaa2, Mycbp2, Nme1, Ccser2, Jun,
Zzz3, Pmpcb, Zfp664, Nsmce2, Stx8, Nucleolin, Tecr, Emc7, Snx2, Rbm15, Med20, Rtca, Uxt, Tpp1, Appl1, Urod, Dnajb9, Rab11b, Rnd3, Hsdl2, Ncbp1, LOC100911110, Ro60, LOC102555453-2, Eci1,
Hnrnpul1, Egln2, Nop58, Fbh1, Tpd52l2, Q6QI84_RAT, Akap8l, Rb1cc1, Derl1, Tra2a, Glo1, Ktn1, Gart, Txlna, Coq9, Ufsp2, Esr1, Usp1, Rbm4, Tyrobp, Poglut3, Enpp3, Mrps23, Klhl22, Atxn7l3,
Ptpn2, Trip11, Ep300, Rbm5, Eif6, Ip6k1, Pggt1b, Stk25, Itpr1, Psmc6, F3, Snx12, Spcs1, Etnk1, Psme3ip1, Nap1l4, Fkbp7, Commd4, Ubl5, 2510039O18Rikl, Nudt4, Me2, Ogdh, Antxr2, Ctdspl2,
Wdr12, Hacd1, Socs6, Chd4, Tprg1l, Ublcp1, Ifi47, Rnf185, Akap13, Retsat, Zfp68, Mfn1, Krt19, Vps29, Sp110, Armcx3, Eif2s2, Dpf2, Naa50, Rad23a, Smim10l1, Rrp1, Vdac3, Actr1b, Ndufb6,
Sf1, Rpia, Nid1, Mxd4, Stat3, Gbp2, Acbd6, Ghitm, Rab2a, Rab5c, Dek, Nr3c1, Rhoc, Pdlim5, Ube4b, Elovl1, Trim5, Deptor, Pum1, Kdelr3, Aldh9a1, Ndufv3, Ndufs3, Vezf1, Mars1,
Vps52, Rbm17, Lpo, Ppp1ca, Gsr, Tnks, Pgm1, Slc30a1, Slfn9, Amd1, Myo1b, Cmpk1, Dynlt1, Svil, Anapc1, Pcnx1, Pdlim3, Rbm26, Sumo4, Gmpr, Col16a1, Sigmar1, Trap1, Smarca5, Dctn4,
Pdzd8, Dhrs7, Ppt1, Tmem9, Pbx2, Rnf19a, Crebrf, Pdia3, Thoc3, Mdk, Eif2s1, Adipor1, Aif1, Ric1, Rpl31, Slc25a17, Zc3h14, Rab7a, Usp5, Kiaa0232, Npr2, Ccdc93, Mrpl41, Ccdc50, Mis12,
Eno1, Atp5mk, Tmem47, Dnpep, Churc1, Dapk3, A0A1W2Q6M9_RAT, Tspan31, Ndufv1, Tspan2, Slain2, Gstm1, Luc7l3, Sypl1, Ppp1cc, Sirt5, Smim14, Mrpl18, Gmfg, Idh1, Kpna6, Uso1, LOC498759, Dbnl, P4ha1,
Ube2s, Usp18, Tmem100, Pi4kb, Smu1, Camk2d, Sec23a, Sash1, Peli1, Bcl2a1, Ap1s2, Cd99, Relch, Spon2, Nhlrc2, Khdrbs1, Leprot, Mob4, Lamtor5, RT1-CE7, Lgr4, Sf3b6, Sft2d1, Appbp2, Casp12,
Laptm4b, Ncaph2, Ndufa10, Cnep1r1, Srgap2, Retreg3, Ly6e, Mrpl33, Gadd45a, Idua, Pdgfrb, Wac, Ppp1r3c, Dido1, Carhsp1, Pum2, Ptger3, Mospd2, Mgrn1, Fbxo38, Lin7c, G3bp1, Rab28, Csnk1d, Acaca,
Vldlr, Olfml3, mt-Nd1, Mmadhc, Vta1, Rnf166, Ndufa7, Atl3, Pik3r1, Cpe, Ehd4, Tspo, Synm, Nutf2, Adss2, Sf3a3, Dpy30, Cdk17, Rps6kb1, Fcgr3a, Hist2h4a, Usf1, Padi2, Smg5, Plbd2,
Erp44, Tmem132a, Slc25a39, Tex264, Ormdl3, Hnrnph2, Pam16, Leng8, Nup88, Prelp, Sdr9c7, Zfp292, Arpp19, Cnot2, Rab10, Iars2, Ubtf, Vcan, Tpd52, Ugt1a1, Ptpn12, Dap, Cemip, Srpk1, Golga7,
Rasd2, Ilf2, Atg13, Prr13, Ddah2, Dnmt3a, Rpl7l1, Nrip1, Gtf3c1, Pigr, Scarb1, Bcl10, P2rx4, Vamp3, Eif1a, Dpt, Mpst, Rexo2, Ccdc47, M0RAW9_RAT, Cpeb4, Micu2, Adsl, Loxl2, Parp12,
Alcam, Dpp3, Axl, Lims1, Paip2, Hist1h2bc, Cyb5a, Sesn1, D3ZC89_RAT, Ramp1, Mob1b, Efhd2, Gpr108, Lpgat1, Mier1, Odc1, Anxa7, Guk1, Clec10a, Anxa4, Clstn1, Hexb, Tmpo, Hdac5, Bpnt1,
Mynn, Mat2b, Mapk1ip1l, Sumo3, Sec62, Uap1l1, Zfand5, Otulinl, Pdgfc, Ythdf2, Map4k3, Chd3, Arpc4, Pkd2, Gcsh, Mrps26, Gnpda1, Pdlim1, Eif4ebp1, Mink1, Hif1a, Pkn1, Rnf41, Tmem176a, Tox4,
Dnm2, Tomm22, Ypel5, Foxo3, Mprip, Tmem248, Ap2s1, Impact, Sptan1, Srpra, Gpat4, Ddt, Bcat2, Sh3pxd2a, Polr2j, A3galt2, Eeig2, Ptk2, Atp2b1, Hexim1, Spp1, Aktip, Gnai3, Nae1, Ctps2,
Cbfb, Capn7, Bud31, Zbtb41, Agfg1, Nxn, Abhd2, Irf8, Prdx3, Nktr, Rprm, Lman1, Aldh3a2, Chrac1, Psmc3, Prune2, Tcea1, Tpm3, Stip1, Ddr2, Oxsr1, Rtel1, Lamtor1, Trpc4ap, Mrps31,
Cd9, Irf1, Hikeshi, B3galnt2, Herpud1, Tdp2, Uqcrc1, Pkig, Rabggtb, Rbpj, Clasp2, Ptprs, Itga9, Suclg2, Ipo5, Commd8, Uimc1, Pbrm1, Krcc1, Rab5if, Mpzl1, Ciao2a, Gtf2e2, Slc3a2, Psip1,
Hmbox1, Ankrd40, Bhlhe40, Acsl5, Crat, Setd3, Bltp1, Polr3k, Kars1, Thbs2, Scand1, Vipas39, Kpna3, Srek1, Prrx1, Gatd3a, Raly, Zmym2, Pear1, Setx, Tgoln2, C15h14orf119, Snx14, Entpd1, Manbal,
Copz1, S100a16, Arid2, Atg3, Ss18, Dars1, Nudt21, Eif4a3, Mrps9, Orc3, Capza1, Ccnd3, Atp1a2, Mcm7, Mef2a, Slc25a11, Oxa1l, Ash1l, Fbxl20, Maea, Twist2, Cab39, Luc7l1, Sp1, Acads,
Smad2, Myh10, Tmem50a, Wfdc2, Pi15, Ubl7, Tmod3, Crp, Hmgn3, Ifnar1, Efemp2, Snx9, F1LVL9_RAT, Kdm4a, Usp7, Pitpna, Gem, Dctn5, Zbtb4, Slc38a10, Prdx6, Spcs3, Aqr, Mlf2, Taf7,
Ap2m1, Eif3b, Ift20, Cct7, Cwc15, Atxn10, Wdr13, Polr1d, Tmem167b, Ap3b1, Wdr36, Cavin3, Sec61b, Wt1, Nipsnap2, Arl6ip1, Ctsc, Snrpg, Odr4, Pank2, Ltbp1, Ankzf1, Cox8a, Ube3a, Dera,
Rbmx, Lonp2, Man1a2, Sdhb, Sel1l, M0RDP8_RAT, Nsmce4a, Colgalt1, Spred1, Plpp1, Eloa, Cops2, Jund, Herc6, Gatad1, Ssu72, Plaa, Tmem223, Zfp26, Plk2, Rnf115, Parp3, S100pbp, Mcts1, Kank2,
Sipa1l2, Eml1, Psma2, Slc35b1, Arih2, Usp25, Pes1, Itsn2, Eif3f, Arhgef12, Tgfbi, Fhl1, Fbln1, Clint1, Pcp4, Sec31a, Mlec, Setd7, Adamts9, Ctdsp2, Cdc42se2, Sort1, Filip1l, Atrn, Aamp,
Aox1, Prcc, Heph, Mrps21, Tnfaip1, Pdcd11, Tardbp, Leprotl1, Atp5if1, Dock7, Asb8, Blmh, Sh3d19, Galm, Vps26c, Col4a2, Lrp1, Dmbt1, Eif2ak2, B4galt3, Ube2j1, Klhl21, Myo1f, Gjb2, Cep15,
Ass1, Mknk2, Stxbp3, Rbpms, Phpt1, Nf2, Tbc1d20, Cd55, Sult1a1, Nfix, Jpt1, Cdc5l, Tspan1, Cyb5b, Hace1, Coa3, Ifitm1, Arpc2, Lum, Atrnl1, Snx33, Tcim, Hnrnpm, Fam13b, Mterf1,
Nelfcd, Nrbp1, Csf1r, Slfn5, Bmpr2, Pef1, Tapbpl, Smdt1, Ap2a2, Ikbip, Lrpprc, Folr2, Map4, Bcap29, Tlnrd1, Tmem256, M0R6H0_RAT, RT1-CE5, Mtrex, Rtn4, Slc25a20, Dgkd, Tm9sf2, Acadm, Rnaset2,
Mt3, C4b, Lrrfip2, Cfh, Ywhag, Cdc23, Rbl2, Txndc9, Arrdc3, Ube2d2, Psmd1, Zbtb35, Chtf8, Rtf2, Myo9a, Rnft1, Ahsa1, Man1a1, Mtpn, Acly, Gatad2a, Ptk7, Hyou1, Gba1, Pabpn1,
Tmsb15b2, Galt, Dctn1, Cltb, Atp5pf, Akap9, Hbs1l, Gapdh, Cnn2, Hipk3, Mtmr11, Cops9, Man1b1, Pcna, Usp14, Glb1, Plp2, Lgals8, Kdm1a, Dnajc3, Cnot1, Lpcat3, Igfbp4, Hsd3b7, Pcm1,
Washc2c, Sh2d4a, Bnip3, Emp2, Rabac1, Nbn, Ddost, Man2c1, Micos13, Hnrnpd, Abcf3, Parp1, Chp1, Ctnnal1, Iws1, Tomm70, Ubr5, Map4k5, Nek7, Wdr33, Phf14, Dbi, Mettl3, Pdia4, Tsc22d1,
Mgp, Rabep1, Snf8, Naa20, Trappc2l, Gtf2b, Csnk2b, Tubb4b, Pi16, Tbc1d17, Rsrc2, Nars1, Tmem242, Msrb3, Ralgapa1, Bace2, Arfgef1, Gsto1, Lcmt1, Dtx3, Dhx15, Cggbp1, Dmtf1, Tfdp1, Gnaq,
Dennd4c, Pin1, Rpp14, Spopl, Mbd2, Q7TQ77_RAT, Fbn1, Mff, Slc38a2, Tmem127, Cbx1, Ms4a6bl1, Zbtb38, Nmt1, Apol9a, Igip, Ecpas, Galnt11, Prdx4, Arhgef5, Ptcd3, Mtx2, Eny2, Dync1h1, Rad23b,
Reep5, Tns1, Fam171a1, Dab2, Smpd1, Nenf, Rassf3, Larp4b, Hltf, Phtf1, Fyttd1, Gng5, Il13ra2, Rps27l, Maged2, Rnf7, Rabl6, Ing4, Sesn3, Rock1, Btg1, Egflam, RT1-A, Usp15, Sned1,
Ier3, Vgll4, Degs1, Lrrc17, Rab18, Sec11c, Ensa, Pon2, Rmnd1, Reep3, Eci2, Cdkn1b, Washc4, Luc7l2, Rsrp1, Bbx, Pdcl3, Bckdk, Cdc37, Zyg11b, Grsf1, Traf7, Ago2, Wipi2, Chsy1,
Tbc1d10b, Elp3, Kmt2a, Cflar, Tspan3, Trps1, Clk3, Pdpr, Uba1, C19h19orf53, Rab11fip2, Ndufc1, Gsdmd, Sf3b2, Prpf8, Acvr2a, Rpl28, Chpf, Itgav, Wfikkn2, Cpne3, Vti1a, Anapc2, Pfdn1, Actr2,
Rnf10, Azin1, Suco, Kctd10, Far1, Lrrc40, Hp1bp3, Adgrl4, Denr, Arfip1, Tor1aip2-2, Dennd2b, Prpf38a, Ackr3, Lrrc2, Aco2, Mdm4, Tceal8, Plvap, Ap3s1, Swap70, Cmtm6, Trappc13, Umps, Tbc1d2b,
Pds5a, Commd1, Btg2, Emilin1, Vrk3, Ube2v1, Rufy1, Ppm1l, Lztr1, Fuca1, Tcp1, Gnas-2, Cpsf7, Klf3, Nsmaf, Exoc3, Erap1, Akt2, Eya3, Usp33, Bdkrb2, Grb10, Nbr1, Hax1, Copz2,
Actr1a, Swi5, Sh3pxd2b, Thoc1, Lamc2, Klhdc3, Cox17, Map3k20, Tmem128, Srpx, Ttc9c, Lamtor2, Nfe2l1, Marchf8, Mrps25, Ppp2r3a, Sdf4, Tmx3, Ireb2, Pan3, Cdk2ap1, Mgst3, Rbbp9, Sdha, Jmjd1c,
Rbp1, Cpd, Snx1, Rhob, Snd1, Etfb, Krt18, Msantd4, Strap, Ccdc88a, Kdm2a, Golga2, Cyc1, Snapc2, Cnppd1, Rsu1, Heg1, Cxcl13, Irf9, Flcn, Pros1, Atp6v1b2, Inmt, Dlst, Nckap1,
Fut8, Zdhhc5, Snx5, Fxr2, Atic, Opa1, Chordc1, Stat6, Secisbp2l, Stk24, Pycard, P3h3, Tsnax, Mcam, Zfx, Acap2, Tusc3, Hist2h4a-2, Glrx3, Ascc3, Baz1b, Cnn3, Tmem147, Ccni, Klf9,
Prmt1, Rasa1, Sri, Chmp7, Insig2, Dnajb4, Sms, Tmem243, Fam174c, Bcam, Gask1b, Akap11, Trub2, Dynlt3, Igbp1, Gkap1, Slc4a7, Phc2, Ccdc80, Ei24, Galnt1, Ppp1r15a, Nampt, Gns, Cap1,
Nubp2, Maged1, Shc2, Sulf2, Sec61a1, Ltap1, Plekha1, Taf3, Rdx, Mapkapk5, Tmed9, Crebbp, Ncln, Prkar2a, Gle1, Slf2, Lilrb4, Golga5, RT1-Da, Dcaf11, Tcp11l2, Snap23, Crispld2, Msl1, Klhl11,
Mkrn1, Fbxo11, Pcolce, Prpf40a, Myo9b, Sord, Wwtr1, Eif1ax, Tma7, Tmem98, Ezr, Psma6, Usp8, Ift140, Dtx3l, Dmpk, Hyal1, Rheb, Rpn2, Zmym5, Acin1, Bola2, Plec, Comt, Fbxo3,
Ifi44, F1LXX7_RAT, Abcc5, Cnih1, Ptbp1, Ppp6r1, Nxf1, Kifap3, Ube2g1, Afdn, Bnc2, Fis1, Zfp266, Fam89b, Sec61g, Sulf1, Nfia, Brd7, Trip6, Mpnd, Svep1, Sar1b, Vps28, Cdc16, Cfp,
Ppp4r3a, Colec12, Zc3h15, Cat, Atp9b, Anxa2, Plekhh2, Ptar1, Tbc1d15, Abca8a, Rab3gap2, Chst4, Txnl1, Ppp1r15b, Ppp2r5c, Yipf5, Ifrd1, Tial1, Nop53, Niban1, Ppp6c, Nr3c1-2, Ehd2, Ranbp3, Gbf1,
Sav1, Pten, Timp1, Tbpl1, Ifi35, Abce1, Osmr, Mtfr1l, Wtap, Cept1, Rer1, Ppic, Cd59b, Ncf1, Rhoq, Fbxo22, Ltbp4, Bcat1, Stub1, Ctla2a, Rplp2l2, Tmco1, Hectd1, Limd2, Ctbp2,
Acp1, Ptgfrn, Khnyn, Rtraf, Pnisr, Efr3a, Akt3, Rmnd5a, Stx12, Serpinb1a, Rbck1, Pkp4, Sp100, Rsf1, Plekho1, Polr2c, Ywhae, Eml4, Decr1, Cyth2, Pdhb, Epcam, Akap12, Tmem245, Vamp8,
Ldb1, Nudt5, Josd1, Zfp148, Angptl1, Hoxd10, Adk, Vps36, A0A0G2K5H6_RAT, Chodl, Clu, Myo1c, Mdh2, Adnp, Csnk1g3, Ppp3ca, Cops7a, Atp9a, M0RAW8_RAT, Cdk12, Phb1, Entr1, Yipf1, Elk3, Trim28,
Nabp1, Cast, Arl4a, Rab9a, Cyfip1, Rasa3, Pdcd4, Arln, Dad1, Slmap, Tbc1d22a, Etfa, Apc, Ints8, Snrk, Taok1, Timm13, Hsd17b4, Dennd5b, Ctdsp1, Nherf1, Xpot, Nol7, Mrc1, Evi2a,
Ano6, Gpc1, Lox, Hdac1, Trio, Ndufb2, Rnf13, Eif1b, Ccl6, Adar, Psme2, Fap, Clic4, Eea1, Acot9, Cops5, Ate1, Zfp386, Dcaf13, AY172581.3, Cdc42ep4, Tcp11l1, Zdhhc20, Tmem87a, Slbp,
Add1, Map1lc3a, Igf1, Fkbp4, Tbcd, Ilk, Fcrl2, Cpt1a, Aprt, Vegfa, Chchd3, Scgb1c1, Egln1, Ssr2, Sgce, Farsb, Commd6, Tex261, Fem1b, Spint2, Cux1, Serpinb6a, Tmem140, Tfpi, Ranbp2,
Arl1, Mrps22, Tmem123, Tasor, Shc1, Mylip, Tmed3, Egfr, Stk11, Tmem106b, Atad1, Ttc3, Irf7, Col5a1, Ric8a, Rpl36, Hdac2, Wasl, Ankrd28, Ugdh, Ganab, Ctbp1, Tmem165, F11r, Aifm1,
Acox1, Extl3, Impdh2, Sharpin, Itfg1, Rpl22l1, Tm9sf1, F1M5V3_RAT, Arfgap1, Cul4a, Sf3b3, Hint2, Tor1aip1, Rest, Ubald2, C18h18orf32, Fasn, Rit1, Nfib, Skil, Dhrs3, Fbxl5, Prkaa1, Selenot, Gcdh,
Itpr2, Akap10, Uqcrfs1, Cct2, Plod1, Mrps7, Hnrnpa2b1, Csnk1e, Cisd2, Ercc6l2, Arfgap3, Dcaf6, Mysm1, Gbp7, Ccng2, Nfkbia, Sbds, Vapa, Stk38, Lysmd2, U2surp, Mccc2, Utrn, Zwint, Psmd6,
Serinc5, Tbc1d9b, Dctn6, Gstz1, Chmp4b, Dgka, Rab14, Rab3gap1, Synj2, Xrn2, Chmp3, Cdc42bpa, Hba1, Micos10, Erbin, C1qbp, Pafah1b1, Jmy, Apcdd1, Btf3, Micu1, Manf, Nras, Tnfaip6, Rnf170,
Myo6, Wdr83os, Cdadc1, Brwd1, Bub3, Rnf40, Bloc1s1, Scamp2, Pigt, Cd4, Zfp444, Rtn3, Ccnl1, Mesd, Cox20, Usp24, RT1-Ba, Vdac1, Sdc4, Eif3a, Trpc3, Atp6v0a1, C1qb, Trim44, Ptpn6,
Fbxo21, Trappc8, Fnip1, B4galt4, Gtf2f1, Cert1, Cmtr1, Pltp, Snapin, Ssbp1, Sbf1, Yeats4, Kat7, Atp6v0e1, Ubac2, H2az1, Ubap1, Rprd1a, Fkbp3, Irf6, Ube2r2, Ppdpf, Cspp1, Ppp4c, Pja1,
Capzb, Gapvd1, Ndufs7, Grina, Ankfy1

Genes annotated directly: confidence 1, BodyMap | confidence 0, BodyMap (6):
Mgat5, Rora, Mien1, Zfp772, Nhp2, Znf780b
